Organism: Caenorhabditis elegans
Source: Alliance of Genome Resources curated wild-type expression

Genes expressed here (4):
- ceh-37 (Homeobox domain-containing protein;Homeobox protein ceh-37): (Nematoda Life Stage, in situ reporter) PMID:26024448
- egl-18 (Putative transcription factor egl-18): (Nematoda Life Stage, in situ reporter) PMID:11532911
- elt-6 (Transcription factor elt-6): (Nematoda Life Stage, in situ reporter) PMID:11532911
- lag-2 (Protein lag-2): (Nematoda Life Stage, in situ reporter) PMID:9012530

Structure: ABalaap
embryonic cell
Identifier: WBbt:0005907
Parent terms: is a embryonic cell
